Organism: Homo sapiens
Source: Harmonizome dataset TISSUES Curated Tissue Protein Expression Evidence Scores
Set type: tissue
Association: protein-tissue associations by integrating evidence from manual literature curation
Measurement: association by literature curation

Genes (40):
- ITGB2 (integrin subunit beta 2)
- PPP1R18 (protein phosphatase 1 regulatory subunit 18)
- TREM1 (triggering receptor expressed on myeloid cells 1)
- CHMP6 (charged multivesicular body protein 6)
- VOPP1 (VOPP1 WW domain binding protein)
- FCRLB (Fc receptor like B)
- CRLF3 (cytokine receptor like factor 3)
- OLR1 (oxidized low density lipoprotein receptor 1)
- SELENBP1 (selenium binding protein 1)
- CENPL (centromere protein L)
- DDX49 (DEAD-box helicase 49)
- PAPLN (papilin, proteoglycan like sulfated glycoprotein)
- NBN (nibrin)
- FAAP20 (FA core complex associated protein 20)
- MEDAG (mesenteric estrogen dependent adipogenesis)
- ZNF773 (zinc finger protein 773)
- SYNE3 (spectrin repeat containing nuclear envelope family member 3)
- CST3 (cystatin C)
- DPP7 (dipeptidyl peptidase 7)
- ARRDC2 (arrestin domain containing 2)
- AOAH (acyloxyacyl hydrolase)
- FKBP7 (FKBP prolyl isomerase 7)
- ANTXR2 (ANTXR cell adhesion molecule 2)
- DMGDH (dimethylglycine dehydrogenase)
- IKZF5 (IKAROS family zinc finger 5)
- CHMP3 (charged multivesicular body protein 3)
- CDK5RAP3 (CDK5 regulatory subunit associated protein 3)
- ZNF385B (zinc finger protein 385B)
- HOMER1 (homer scaffold protein 1)
- MEI1 (meiotic double-stranded break formation protein 1)
- KDELR3 (KDEL endoplasmic reticulum protein retention receptor 3)
- SCAMP5 (secretory carrier membrane protein 5)
- PRG4 (proteoglycan 4)
- ECM1 (extracellular matrix protein 1)
- RNF166 (ring finger protein 166)
- PPP1CA (protein phosphatase 1 catalytic subunit alpha)
- PPP1CB (protein phosphatase 1 catalytic subunit beta)
- MMP1 (matrix metallopeptidase 1)
- VTA1 (vesicle trafficking 1)
- ZNF221 (zinc finger protein 221)

Set: synovial cell
Fibroblast-like cells that form 1-6 epithelioid layers in the synovial membrane of joints; believed to contribute proteoglycans and hyaluronate to the synovial fluid. (BRENDA Tissue and Enzyme Source Ontology, BTO_0003652)
